PMC10603981__F1
Homo sapiens, Harmonizome dataset PFOCR Pathway Figure Associations 2024

Signaling pathways involved in ferroptosis (Pathway Figure Optical Character Recognition, )

Study: PMC10603981
Link: https://pfocr.wikipathways.org/figures/PMC10603981__F1.html
Set type: pathway
Association: protein-pathway associations extracted from figures in published literature
Measurement: association by literature curation

Genes (8):
ACACA, ACSL4, FASN, GPX4, NUPR1, SLC3A2, SLC7A11, SQSTM1
